pronephric nephron tubule development
Macaca mulatta, Gene Ontology annotations

The process whose specific outcome is the progression of a pronephric nephron tubule over time, from its formation to the mature structure. The pronephric nephron tubule is an epithelial tube that is part of the pronephric nephron and connects the filtration unit (glomerulus or glomus) of the pronephros to the pronephric duct.

Identifier: GO:0039020
Parent terms: is a nephron tubule development; part of pronephric nephron development
Aspect: biological process
Evidence codes: IEA electronic annotation

Genes annotated directly (1):
- HNF1B (HNF1 homeobox B): involved in, IEA
